# gga-miR-1700

Organism: Gallus gallus
Source: miRDB v6.0
Method: targets predicted by MirTarget, scored from 50 to 100; a score above 80 is most likely real

Predicted targets, score 80 to 90 (34):
FKBP4, TAMM41, SREK1, ANO1, FUT9, UBE2Z, F12, LOC101751878, NAALADL2, KLHL5, MON2, SASS6, LOC101752065, CRACDL, LOC101751418, DDX3X, TFAP2B, SLC39A9, SGCD, XKR6, LCMT2, NT5DC3, ARMC10, CBFB, DUSP14,
C3AR1, C4ORF19, THAP11, KLHDC7A, PIK3R1, ERCC6, TWF1, ARGLU1, PLEKHO2

Predicted targets, score 90 to 100 (8):
DYNLT1 GOSR1 GUCY1B3 KCNA10 PSD3 RAB11A RBM20 SLC30A6

Transcript models since retired from RefSeq, score 80 or more (12):
- XM_015277784
- XM_015277785
- XM_015280921
- XM_015281430
- XM_015285667
- XM_015288293
- XM_015288976
- XM_015289359
- XM_015289608
- XM_015299182
- XM_015299183
- XM_015299192
